Organism: Drosophila melanogaster
Source: FlyBase phenotype annotations (phenotypic class, or the anatomical structure affected)

Genes whose perturbation gives this phenotype (1):
- Dr (Drop): Dr<Δ68> PMID:9486795

Phenotype: muscle cell of mesothoracic lateral transverse muscle 1
Any muscle cell (FBbt:00005074) that is part of some mesothoracic lateral transverse muscle 1 (FBbt:00058372).
Identifier: FBbt:00000541
Synonyms: muscle cell of mesothoracic pleural external transverse muscle 1; T2 LT1 cell; T2 pet1 cell
Parent terms: is a mesothoracic lateral transverse muscle cell; is a muscle cell of lateral transverse muscle 1; part of mesothoracic lateral transverse muscle 1
